Ion Channel and Phorbal Esters Signaling Pathway
Rattus norvegicus, SMPDB, Enrichment Map gene sets

Identifier: SMP0090032
Note: members projected from human orthologs

Genes (5):
P2ry2, Plcg1, Prkca, Prkcb, Ptk2b
